# bone disorder

Organism: Homo sapiens
Source: GenCC gene-disease validity submissions

Genes (1):
- NPR2 (natriuretic peptide receptor 2): strong (autosomal dominant, PanelApp Australia) PMID:15146390 PMID:16384845

Identifier: MONDO:0005381
